Set: PMC4250049-NIHMS60217-supplement-1.docx-6-GLI3 GLI3
Species: Homo sapiens
Database: Enrichr library Rummagene transcription factors
Study: PMC4250049
Set type: gene sets mined from supplementary tables of open-access papers
Resource: https://rummagene.com/

Genes (49):
CILK1, GNPAT, GNPTAB, GPC3, GPC6, GUSB, HCCS, HDAC4, HESX1, HOXD13, HPRT1, HRAS, HSPG2, HYAL1, IDUA, IFT122, IFT80, IGBP1, IGBP1C, IGF1, IGF2, IHH, IKBKG, JAG1, KCNJ2,
KDM5C, KIFBP, KRAS, LBR, LEMD3, LFNG, LHX4, LIFR, LIG4, LMBR1, LMNA, LRP5, MAP2K1, MAP2K2, MATN3, MECP2, MGP, MKKS, MKS1, MMP13, MMP2, MRPS16, MYCN, P3H1
